Organism: Homo sapiens
Source: ChEA3 tissue library, muscle
Content: genes co-expressed with the factor in samples of this tissue

Co-expressed genes (300):
TRRAP, RRP1B, SMARCC1, TOP3A, TUBB, RBM12, XPO5, PLCG1, CAD, ILF3, SMARCA4, CBX2, NUP188, SNRNP200, GATAD2A, GTF3C4, NSD2, MARCKSL1, RCC2, TMPO, CNOT6, KHDRBS1, PRKDC, CENPO, SF3B3,
MSH6, SPIN4, IPO9, PRRC2B, NRAS, GTSE1, LMNB1, TRAF4, TICRR, TTLL4, HDAC2, LMNB2, KIFC1, CDCA4, ESPL1, POLR1A, NONO, SMARCD1, ARHGAP39, PTBP1, PDCD11, MKI67, TACC3, HNRNPA1, DHX9,
E2F3, SFPQ, TUBA1B, SUPT16H, PAICS, JPT2, CEP72, KIAA1549, HNRNPA3, YWHAZ, PKMYT1, ELAVL1, CPSF6, TLE3, PFAS, FOXO3B, INCENP, KIF18B, GTF3C2, TET3, TEDC2, SRSF1, KDM1A, CDK12, TOPBP1,
ADNP2, RAD51, IGF2BP1, SKP2, POLD1, RBBP4, TIMELESS, RFWD3, APAF1, USP22, RAD54L, TCOF1, NUP93, SELENOI, PPRC1, NCAPH, CNOT1, CDCA5, EZH2, XRCC5, NUP160, STMN1, SYNCRIP, HEATR1, MSH2,
VAV2, RRM2, SRSF3, NASP, FANCA, MAML1, DHX15, SPAG5, NUP85, NUP205, MTCL2, TROAP, KIF2A, TCF3, FSCN1, CNIH2, PLK4, GID8, MYBL2, FOXM1, TYMS, HNRNPK, SEC16A, HNRNPAB, DNMT1,
KIF23, SMARCB1, BAZ1B, ZNF618, EWSR1, CHD4, CSRNP2, HASPIN, MED1, DHX33, ZBTB5, HMGN1, MAPRE1, E2F1, NCAPD3, NCBP1, NCAPD2, XPO1, KPNB1, CHSY1, LARP1, SPTBN2, CDK1, NT5DC2, PTBP3,
RAI1, SLC7A1, CASP2, KIF4A, PLK1, MCM4, UBE2C, MCM10, BLM, TCF20, RFC3, CKAP5, SGPL1, TPX2, FAM168B, DCLRE1B, HNRNPH1, DCAF7, ARHGAP19, MEST, SKA3, SRSF2, HNRNPD, HNRNPUL1, ZBTB39,
CDCA8, ZNF286A, MCM2, ROBO1, GINS1, KIF11, CSE1L, NCAPG2, CTBP2, MCM6, PRRC2A, RAC3, TRIM28, PBRM1, CAPRIN1, MEX3A, CCNJ, CDCA7, ODF2, SAPCD2, ERCC6L, MCM5, POGK, CDC6, E2F2,
TRIM44, GNB1, ZWINT, PRPF8, SMC1A, CKAP2L, CTNND1, BUB1B, FBXO5, EFTUD2, NDC1, NUP155, PSRC1, MCM3, KHSRP, ZNF711, CHD8, RECQL4, HNRNPR, DTL, ILF2, GMPS, CREB3L2, TRIP13, NUP153,
IGF2BP3, DNA2, PABPC4L, MELK, HUNK, CDK6, CBL, ARL5B, KCTD15, TK1, ACTG1, MTA2, IREB2, MARS1, CDC42BPB, ASF1B, LIMD2, DIDO1, KIF2C, POLA2, SNX18P7, DDX12P, SPINDOC, MDFI, PANK3,
EIF4G2, CDC45, TOP2A, MCM7, LIG1, CHTF18, CELSR3, FANCG, ZNF318, CENPA, SAE1, PASK, KIF15, SMARCAD1, CKAP2, C18orf54, PRPSAP2, GEMIN4, DSG2, SOX11, CCNE1, RP11-315D16.2, ARID1A, MIEF1, ORC1,
HCFC1, TRIM27, SON, MIS18A, NCAPG, GINS2, FLNB, PLEKHA8, TIAM1, MIB1, PIMREG, TLNRD1, BIRC5, CENPU, UHRF1, NCKAP5L, NEMP1, UBE2S, PLXNA1, FANCI, NOLC1, QSOX2, CCDC88A, EFNA2, CCNB2

Transcription factor: ZBED4 (zinc finger BED-type containing 4)
